Organism: Gallus gallus
Source: Gene Ontology annotations
Aspect: biological process
Evidence codes: IBA biological aspect of ancestor

Genes annotated directly (1):
- XPR1 (xenotropic and polytropic retrovirus receptor 1): involved in, IBA

GO term: phosphate ion export across plasma membrane
The directed movement of phosphate ions (Pi) from inside of a cell, across the plasma membrane and into the extracellular region.
Identifier: GO:0180029
Parent terms: is a phosphate ion transmembrane transport; is a export across plasma membrane
